Organism: Homo sapiens
Source: miEAA, miRTarBase mature

microRNAs (24):
hsa-miR-4794, hsa-miR-6776-3p, hsa-miR-4735-5p, hsa-miR-664a-5p, hsa-miR-1228-3p, hsa-miR-4775, hsa-miR-181a-5p, hsa-miR-4262, hsa-miR-607, hsa-miR-30a-5p, hsa-miR-6765-3p, hsa-miR-4701-5p, hsa-let-7b-5p, hsa-miR-510-3p, hsa-miR-759, hsa-miR-181c-5p, hsa-miR-302f, hsa-miR-892c-5p, hsa-miR-1305, hsa-miR-935, hsa-miR-181b-5p, hsa-miR-590-3p, hsa-miR-375-3p, hsa-miR-181d-5p

microRNA set: FAM96A
